Organism: Homo sapiens
Source: Harmonizome dataset Pathway Commons Protein-Protein Interactions
Set type: interacting protein
Association: protein-protein associations from low-throughput or high-throughput protein-protein interaction data
Measurement: association by data aggregation

Genes (2):
PMCH, ZMYND19

Set: MCHR1
melanin-concentrating hormone receptor 1. The protein encoded by this gene, a member of the G protein-coupled receptor family 1, is an integral plasma membrane protein which binds melanin-concentrating hormone. The encoded protein can inhibit cAMP accumulation and stimulate intracellular calcium flux, and is probably involved in the neuronal regulation of food consumption. Although structurally similar to somatostatin receptors, this protein does not seem to bind somatostatin. [provided by RefSeq, Jul 2008] (NCBI Entrez Gene Database, 2847)
Link: http://www.ncbi.nlm.nih.gov/gene/2847
